# calcium-dependent phospholipid binding

Organism: Arabidopsis thaliana
Source: Gene Ontology annotations
Aspect: molecular function
Evidence codes: IBA biological aspect of ancestor; IDA direct assay; IEA electronic annotation

Binding to a phospholipid, a class of lipids containing phosphoric acid as a mono- or diester, in the presence of calcium.

Genes annotated directly (1):
- BON1 (Calcium-dependent phospholipid-binding Copine family protein): enables, IDA PMID:11544183; IEA; IBA

Genes annotated directly: enables, IEA; IBA (11):
AT5G61910, BON3, ANNAT8, ANNAT4, ANN6, ANNAT7, BON2, ANN5, ANNAT1, ANNAT3, ANNAT2

Identifier: GO:0005544
Parent terms: is a phospholipid binding
